Relations of Homo sapiens CFHR3 in curated interaction databases, through Pathway Commons

CFHR3 interacts with C3 (BioGRID/HPRD) [PMID 10622723]; CFH (IntAct/BioGRID) [PMID 28514442, 33961781]; CRP (IntAct) [PMID 20042240]; PRDX4 (BioGRID) [PMID 21988832]; PRKCA (BioGRID) [PMID 33961781]; TPM2 (IntAct/BioGRID) [PMID 28514442].